# synaptic transmission, GABAergic (GO:0051932)

Organism: Mus musculus
Source: miEAA, GO Annotations indirect mature

microRNAs (71):
mmu-miR-30e-5p, mmu-miR-136-5p, mmu-miR-1a-3p, mmu-miR-301b-3p, mmu-miR-466p-3p, mmu-miR-182-5p, mmu-miR-205-5p, mmu-miR-34b-5p, mmu-miR-145a-5p, mmu-miR-149-5p, mmu-miR-324-3p, mmu-miR-181a-5p, mmu-miR-223-3p, mmu-miR-488-3p, mmu-miR-1904, mmu-miR-290a-5p, mmu-miR-17-5p, mmu-miR-124-3p, mmu-miR-129-5p, mmu-miR-466d-3p, mmu-miR-541-5p, mmu-miR-1b-5p, mmu-miR-686, mmu-miR-758-3p, mmu-let-7b-5p,
mmu-miR-297b-3p, mmu-miR-741-3p, mmu-miR-137-3p, mmu-miR-143-3p, mmu-miR-96-5p, mmu-miR-376c-3p, mmu-miR-539-5p, mmu-miR-339-5p, mmu-miR-466l-3p, mmu-miR-466e-3p, mmu-miR-669m-3p, mmu-miR-190a-5p, mmu-miR-669f-3p, mmu-miR-297c-5p, mmu-miR-26a-5p, mmu-miR-3103-3p, mmu-miR-10b-5p, mmu-miR-544-3p, mmu-miR-5112, mmu-miR-466m-3p, mmu-miR-297a-5p, mmu-miR-466n-3p, mmu-miR-504-5p, mmu-miR-706, mmu-miR-292a-5p,
mmu-miR-466b-3p, mmu-miR-10a-5p, mmu-miR-1192, mmu-miR-712-5p, mmu-miR-15a-5p, mmu-miR-340-5p, mmu-miR-3098-3p, mmu-miR-206-3p, mmu-miR-7b-5p, mmu-miR-5101, mmu-miR-297b-5p, mmu-miR-466c-3p, mmu-miR-425-5p, mmu-miR-466o-3p, mmu-miR-467g, mmu-miR-214-3p, mmu-miR-92a-3p, mmu-miR-495-3p, mmu-miR-24-3p, mmu-miR-466a-3p, mmu-miR-9-5p
